Organism: Caenorhabditis elegans
Source: WormEnrichr library Coexpression Predicted GO Molecular Function 2018
Set type: genes predicted for the term from their co-expression with genes already linked to it

Genes (82):
lin-53, pdr-1, zhit-1, tipn-1, cdk-1, let-49, rpb-10, ubc-16, rsp-4, cic-1, ensa-1, C01G5.5, dvc-1, taf-13, htz-1, ran-1, sur-6, cyn-11, tsp-12, rpb-3, lsm-4, pold-2, F56F11.4, rpb-6, act-2,
dscc-1, sna-1, cyb-1, lin-54, orc-2, rbm-22, arx-7, pmlr-1, rfc-1, arl-5, tbp-1, sut-6, rpb-9, lsm-1, ubc-9, cyy-1, nxt-1, cks-1, gut-2, rnp-4, snrp-3, bub-3, mys-1, apc-11, ccnk-1,
popl-4, dhfr-1, unc-61, mdt-8, bath-41, rpa-2, rsp-6, anat-1, crn-1, ubh-2, pcn-1, rpb-5, mdt-20, cdl-1, pbs-7, pig-1, mdt-18, wdr-5.1, H35B03.2, ssup-72, rfc-3, rad-51, ska-1, rpb-7, cyn-10,
nfyc-1, ari-1.2, ubc-18, dpy-30, rpt-4, mxl-1, mei-1

Gene set: AU-rich element binding (GO:0017091)
